Organism: Caenorhabditis elegans
Source: Alliance of Genome Resources disease annotations
Evidence codes: IEA electronic annotation

Associated genes (1):
- sel-1 (S5 DRBM domain-containing protein): implicated via orthology, IEA based on SEL1L (Hsa)

Disease: neurodevelopmental disorder with hypotonia, poor growth, dysmorphic facies, and agammaglobulinemia
A syndrome characterized by early infantile onset of hypotonia, feeding difficulties, poor overall growth, dysmorphic facies, profound developmental delay, and recurrent upper and lower respiratory infections associated with agammaglobulinemia that has material basis in homozygous mutation in the SEL1L gene on chromosome 14q31.
Identifier: DOID:0070812
Synonyms: NEDHGFA
Parent terms: is a autosomal recessive disease; is a agammaglobulinemia; is a Facies; is a Neurodevelopmental Disorders; is a Muscle Hypotonia
